GO term: Ral protein signal transduction
Species: Sus scrofa
Database: Gene Ontology annotations
Description: An intracellular signaling cassette in which a small monomeric GTPase of the RaI subfamily relays a signal.
Identifier: GO:0032484
Parent terms: is a small GTPase-mediated signal transduction
Aspect: biological process
Evidence codes: IBA biological aspect of ancestor

Genes annotated directly (3):
- RALGAPA2 (Ral GTPase activating protein catalytic subunit alpha 2): involved in, IBA
- NKIRAS2 (NFKB inhibitor interacting Ras like 2): involved in, IBA
- NKIRAS1 (NFKB inhibitor interacting Ras like 1): involved in, IBA
